# organelle (part 1 of 2)

Organism: Homo sapiens
Source: Harmonizome dataset LOCATE Curated Protein Localization Annotations
Set type: cellular component
Association: protein-cellular component associations from low-throughput or high-throughput protein localization assays
Measurement: association by data aggregation

Organized structure of distinctive morphology and function. Includes the nucleus, mitochondria, plastids, vacuoles, vesicles, ribosomes and the cytoskeleton, and prokaryotic structures such as anammoxosomes and pirellulosomes. Excludes the plasma membrane. (Gene Ontology, GO_0043226)

Genes (6304):
A1CF, A4GALT, A4GNT, AAAS, AADAC, AADAT, AAK1, AARS1, AASS, AATF, ABAT, ABCA2, ABCA5, ABCA7, ABCB10, ABCB6, ABCB7, ABCB8, ABCB9, ABCC1, ABCC9, ABCD1, ABCD2, ABCD3, ABCD4,
ABCE1, ABCF2, ABCG1, ABCG5, ABCG8, ABHD10, ABHD11, ABHD14A, ABHD14B, ABI2, ABL1, ABLIM1, ABO, ABRA, ABT1, ACAA1, ACAA2, ACACB, ACAD11, ACAD8, ACAD9, ACADM, ACADS, ACADSB, ACADVL,
ACAT2, ACBD5, ACD, ACER1, ACER2, ACER3, ACIN1, ACO2, ACOT2, ACOT4, ACOT7, ACOT8, ACOT9, ACOX1, ACOX2, ACOX3, ACP2, ACP5, ACRV1, ACSBG1, ACSL1, ACSL3, ACSL4, ACSL5, ACSL6,
ACSM1, ACSM2B, ACSM3, ACSM5, ACSS1, ACTB, ACTC1, ACTL6A, ACTL6B, ACTL7B, ACTL9, ACTN1, ACTN4, ACTR10, ACTR3B, ACTR6, ACTRT2, ACYP2, ADAM10, ADAM12, ADAM19, ADAMTS1, ADAMTS13, ADAP1, ADAP2,
ADAR, ADARB1, ADARB2, ADCY3, ADCYAP1, ADD1, ADD2, ADGRF5, ADGRL4, ADH5, ADI1, ADIG, ADK, ADNP, ADNP2, ADORA3, ADPGK, ADPRS, ADRA2C, ADRB2, ADRM1, AEBP2, AFDN, AFF1, AFF2,
AFF3, AFF4, AFG2A, AFG3L1P, AFG3L2, AFMID, AGA, AGAP1, AGAP2, AGBL5, AGFG1, AGGF1, AGK, AGMAT, AGPAT5, AGPS, AGR3, AGTPBP1, AHCTF1, AHCYL1, AHDC1, AHNAK, AHNAK2, AHR, AHRR,
AHSA1, AIF1, AIF1L, AIFM1, AIFM2, AIFM3, AIMP1, AIMP2, AIPL1, AIRE, AJUBA, AK2, AK3, AK4, AKAP1, AKAP10, AKAP11, AKAP12, AKAP13, AKAP6, AKAP8, AKAP8L, AKAP9, AKIP1, AKNA,
AKR1A1, AKR1C3, AKR7A2, AKT1, AKT1S1, AKT2, AKT3, ALAS1, ALAS2, ALDH18A1, ALDH1B1, ALDH2, ALDH3A1, ALDH3A2, ALDH4A1, ALDH5A1, ALDH6A1, ALG1, ALG10, ALG12, ALG2, ALG5, ALG6, ALG8, ALG9,
ALKBH1, ALKBH2, ALKBH3, ALMS1, ALOX15B, ALOX5, ALOX5AP, ALPI, ALPK3, ALS2, ALS2CL, ALX1, ALX3, ALX4, ALYREF, AMACR, AMBN, AMFR, AMIGO2, AMT, ANAPC11, ANAPC4, ANG, ANK1, ANK2,
ANKFY1, ANKH, ANKLE1, ANKRD1, ANKRD11, ANKRD12, ANKRD13C, ANKRD17, ANKRD2, ANKRD23, ANKRD27, ANKRD37, ANKS1B, ANKS3, ANLN, ANO5, ANP32A, ANP32B, ANP32CP, ANP32E, ANTXR2, ANXA1, ANXA10, ANXA11, ANXA2,
ANXA4, ANXA5, ANXA6, ANXA7, AOAH, AP1AR, AP1B1, AP1G1, AP1G2, AP1M1, AP1M2, AP1S1, AP1S2, AP1S3, AP2A1, AP3B1, AP3B2, AP3D1, AP3M2, AP3S1, AP3S2, AP4B1, AP4E1, AP4M1, AP4S1,
APAF1, APBA2, APBA3, APBB1, APBB1IP, APBB2, APBB3, APC, APC2, APEX1, APEX2, APH1A, APH1B, API5, APLF, APLP1, APLP2, APOA5, APOBEC1, APOBEC3G, APOC1, APOLD1, APOM, APP, APPBP2,
APPL1, APPL2, APTX, AQP2, AQP4, AQP5, AQP6, AR, ARAF, ARAP1, ARB2A, ARC, ARCN1, ARF1, ARF2P, ARF4, ARF5, ARF6, ARFGAP1, ARFGEF1, ARFGEF2, ARFIP1, ARFIP2, ARG2, ARGFX,
ARHGAP17, ARHGAP24, ARHGAP32, ARHGAP35, ARHGAP39, ARHGAP4, ARHGAP8, ARHGDIG, ARHGEF11, ARHGEF2, ARHGEF3, ARID1A, ARID1B, ARID2, ARID3A, ARID3B, ARID4A, ARID4B, ARID5A, ARID5B, ARIH1, ARIH2, ARL1, ARL13B, ARL2,
ARL2BP, ARL3, ARL4A, ARL4C, ARL5A, ARL6IP4, ARL8B, ARMC2, ARNT, ARNT2, ARPC1A, ARPC1B, ARPC2, ARPC3, ARPC4, ARPC5, ARRB1, ARRB2, ARSA, ARSB, ARSD, ARSF, ARSG, ARSL, ART1,
ARVCF, ARX, ASAH1, ASAH2, ASAP2, ASB8, ASCC1, ASCC2, ASCC3, ASCL1, ASCL2, ASCL3, ASF1A, ASF1B, ASGR1, ASGR2, ASH1L, ASH2L, ASIC3, ASPA, ASPH, ASPM, ASPSCR1, ASRGL1, ASS1,
ASXL1, ATAD3A, ATAD3B, ATAD3C, ATE1, ATF1, ATF2, ATF3, ATF4, ATF5, ATF6, ATF6B, ATF7, ATF7IP, ATG10, ATG4B, ATG9A, ATL1, ATM, ATMIN, ATN1, ATOH1, ATOSB, ATP1A1, ATP1B3,
ATP2A1, ATP2A2, ATP2A3, ATP2C1, ATP5F1A, ATP5F1B, ATP5F1C, ATP5F1D, ATP5IF1, ATP5MC1, ATP5MC2, ATP5MC3, ATP5ME, ATP5MF, ATP5MG, ATP5MJ, ATP5PB, ATP5PF, ATP5PO, ATP6AP1, ATP6V0A1, ATP6V0C, ATP6V1A, ATP6V1B2, ATP6V1E1,
ATP6V1G1, ATP6V1G2, ATP7A, ATP7B, ATPAF1, ATPAF2, ATR, ATRAID, ATRIP, ATRX, ATXN1, ATXN2L, ATXN3, ATXN7, AUH, AURKA, AURKB, AURKC, AVEN, AVP, AVPR1B, AVPR2, AWAT1, AXIN1, AZU1,
B3GALNT1, B3GALNT2, B3GALT1, B3GALT2, B3GALT4, B3GALT6, B3GAT2, B3GAT3, B3GLCT, B3GNT1, B3GNT2, B3GNT3, B3GNT4, B3GNT5, B3GNT7, B4GALNT1, B4GALNT2, B4GALNT3, B4GALNT4, B4GALT1, B4GALT2, B4GALT3, B4GALT4, B4GALT5, B4GALT6,
B4GALT7, BAAT, BABAM1, BABAM2, BACC1, BACE1, BACE2, BACH1, BACH2, BAD, BAG1, BAG2, BAG6, BAHCC1, BAIAP2, BANF1, BANF2, BANP, BAP1, BARD1, BARHL1, BARHL2, BARX1, BARX2, BASP1,
BATF, BAX, BAZ1A, BAZ1B, BAZ2A, BAZ2B, BBC3, BBS4, BBS5, BBX, BCAP29, BCAP31, BCAR1, BCAS2, BCAS3, BCAT2, BCCIP, BCKDHA, BCKDHB, BCKDK, BCL11A, BCL11B, BCL2, BCL2A1, BCL2L1,
BCL2L10, BCL2L11, BCL2L13, BCL2L14, BCL2L2, BCL3, BCL6, BCL6B, BCL9, BCLAF1, BCOR, BCR, BCS1L, BDKRB2, BDNF, BDP1, BECN1, BEGAIN, BEST1, BET1, BET1L, BEX3, BFAR, BFSP1, BFSP2,
BGLAP, BGN, BHLHA15, BHLHE22, BHLHE23, BHLHE40, BHLHE41, BHMT2, BICD1, BICD2, BID, BIK, BIN1, BIN3, BIRC5, BIRC6, BIRC7, BKGD, BLK, BLM, BLMH, BLOC1S5, BLOC1S6, BLVRA, BLZF1,
BMAL1, BMAL2, BMF, BMI1, BMP2K, BMS1, BNC1, BNC2, BNIP3, BNIP3L, BOK, BOLL, BOP1, BPTF, BPY2B, BRCA1, BRCA2, BRCC3, BRD1, BRD2, BRD3, BRD4, BRD7, BRD8, BRDT,
BRF1, BRF2, BRI3, BRIX1, BRMS1, BRMS1L, BRPF1, BRPF3, BRSK1, BRSK2, BRWD1, BSCL2, BSN, BST2, BTAF1, BTBD1, BTBD10, BTBD19, BTBD2, BTBD7, BTF3, BTG2, BTK, BUB1, BUB1B,
BUB3, BUD23, BUD31, BYSL, BZW1, BZW2, C19orf47, C19orf53, C1D, C1GALT1, C1orf35, C1QBP, C1QTNF12, C1QTNF3, C2CD4A, C2CD4B, C3, C6orf62, CA2, CA5A, CA5B, CA9, CABIN1, CABLES1, CABP1,
CABP2, CABP4, CABYR, CACNA1E, CACNA1F, CACNB3, CACYBP, CADPS, CADPS2, CAGE1, CALB1, CALB2, CALCOCO1, CALCOCO2, CALM1, CALML3, CALML6, CALR, CALR3, CALU, CALY, CAMK1, CAMK1D, CAMK1G, CAMK2A,
CAMK2B, CAMK2D, CAMK2G, CAMK4, CAMKK1, CAMKK2, CAMKV, CAMLG, CAMP, CAMTA1, CAND1, CANX, CAPG, CAPN1, CAPN10, CAPN15, CAPN3, CAPN7, CAPN9, CAPRIN2, CAPZA2, CAPZA3, CAPZB, CARD19, CARD6,
CARD8, CARF, CARM1, CASC3, CASK, CASKIN1, CASP10, CASP2, CASP3, CASP4, CASP6, CASP7, CASP8, CASP8AP2, CASP9, CASQ1, CAST, CASZ1, CAT, CATSPER3, CAV1, CAV2, CAV3, CAVIN2, CBFA2T2,
CBFA2T3, CBFB, CBL, CBLC, CBS, CBX1, CBX2, CBX3, CBX4, CBX5, CBX6, CBX7, CBX8, CBY1, CC2D1A, CCAR2, CCDC110, CCDC17, CCDC3, CCDC39, CCDC59, CCDC6, CCDC86, CCDC88A, CCDC90B,
CCDC91, CCHCR1, CCIN, CCKBR, CCL27, CCN2, CCNA1, CCNA2, CCNB1, CCNB1IP1, CCNB2, CCNB3, CCNC, CCND1, CCND2, CCND3, CCNDBP1, CCNE1, CCNE2, CCNF, CCNG1, CCNG2, CCNH, CCNK, CCNL1,
CCNL2, CCNO, CCNQ, CCNT1, CCNT2, CCNY, CCR3, CCS, CCT2, CCT3, CCT4, CCT5, CD14, CD151, CD1C, CD1E, CD207, CD209, CD22, CD320, CD38, CD3E, CD3G, CD4, CD63,
CD68, CD74, CD81, CD93, CD99L2, CDA, CDAN1, CDC14A, CDC14B, CDC14C, CDC16, CDC20, CDC23, CDC25A, CDC25B, CDC25C, CDC34, CDC40, CDC42EP3, CDC42SE1, CDC45, CDC5L, CDC6, CDC7, CDC73,
CDCA4, CDCA7, CDCA7L, CDCA8, CDH23, CDIPT, CDK1, CDK11A, CDK11B, CDK12, CDK13, CDK14, CDK19, CDK2, CDK20, CDK2AP1, CDK3, CDK4, CDK5, CDK5RAP2, CDK6, CDK7, CDK8, CDK9, CDKL2,
CDKL3, CDKN1A, CDKN1B, CDKN1C, CDKN2A, CDKN2AIP, CDKN2C, CDKN2D, CDKN3, CDR2, CDS1, CDS2, CDX1, CDX2, CDX4, CDY1, CDY2B, CDYL, CEBPA, CEBPB, CEBPD, CEBPE, CEBPG, CEBPZ, CECR2,
CEL, CELF1, CELF2, CELF3, CELF4, CELF5, CELSR2, CEND1, CENPA, CENPB, CENPBD1P, CENPC, CENPE, CENPF, CENPH, CENPK, CENPM, CENPU, CENPV, CEP131, CEP152, CEP192, CEP250, CEP350, CEP57,
CEP70, CEP89, CERK, CERKL, CERS1, CERS4, CERS5, CERS6, CES1, CES2, CETN1, CETN2, CETN3, CFAP184, CFAP263, CFAP410, CFAP46, CFAP91, CFH, CFL1, CFL2, CFTR, CGB3, CGGBP1, CH25H,
CHAF1A, CHAF1B, CHAMP1, CHAT, CHCHD1, CHD1, CHD1L, CHD3, CHD4, CHD6, CHD7, CHD8, CHEK2, CHFR, CHGA, CHIC2, CHKA, CHKB, CHMP2A, CHMP2B, CHMP3, CHMP4A, CHN2, CHRAC1, CHRM2,
CHRNA6, CHRNG, CHST12, CHST14, CHST2, CHST3, CHST4, CHST9, CHTF18, CHTF8, CHURC1, CIAO1, CIB2, CIDEB, CIITA, CILK1, CIMAP1A, CIRBP, CIRSR, CISD2, CIT, CITED1, CITED2, CITED4, CIZ1,
CKAP5, CKB, CKMT1A, CLASP1, CLASP2, CLC, CLCC1, CLCN1, CLCN3, CLCN5, CLCN7, CLDN5, CLEC4D, CLGN, CLIC2, CLIC3, CLIC4, CLIC5, CLINT1, CLIP1, CLK1, CLK2, CLK3, CLK3P1, CLK4,
CLN3, CLN6, CLN8, CLOCK, CLPP, CLPX, CLSPN, CLSTN2, CLSTN3, CLTA, CLTB, CLTC, CLU, CMA1, CMAS, CMSS1, CNBP, CNGB1, CNIH4, CNN2, CNNM1, CNNM2, CNNM3, CNNM4, CNOT1,
CNOT2, CNOT3, CNOT4, CNOT6, CNOT7, CNOT8, CNOT9, CNP, CNST, CNTN1, CNTRL, COA4, COA6, COG1, COG5, COG6, COG7, COIL, COL6A6, COMMD1, COMMD7, COMT, COP1, COPA, COPB1,
COPB2, COPE, COPG1, COPG2, COPS2, COPS5, COPS6, COPS7A, COPS8, COPZ2, COQ2, COQ4, COQ6, COQ7, COQ8A, CORO2A, CORO7, COX10, COX11, COX15, COX16, COX18, COX4I1, COX4I2, COX5A,
COX6A2, COX6B1P3, COX6C, COX7A2, COX7A2L, COX7B, COX7B2, COX7C, COX8C, COXFA4, COXFA4L3, CP, CPA3, CPAP, CPD, CPE, CPED1, CPNE1, CPNE6, CPSF1, CPSF2, CPSF3, CPSF4, CPT1B, CPT1C,
CPT2, CR2, CRABP2, CRAT, CREB1, CREB3, CREB3L1, CREB3L2, CREB3L3, CREB5, CREBBP, CREBL2, CREBZF, CREG1, CRELD1, CREM, CRIP2, CRIP3, CRISPLD2, CRK, CRKL, CRMP1, CRNKL1, CROT, CRP,
CRTC1, CRTC2, CRX, CRY1, CRY2, CRYAA, CRYBA1, CRYBA4, CRYBG1, CRYGC, CRYGD, CS, CSDC2, CSE1L, CSF1R, CSNK1A1, CSNK1A1L, CSNK1D, CSNK1E, CSNK1G3, CSNK2A1, CSNK2A2, CSNK2B, CSRNP1, CSRP1,
CSRP2, CSRP3, CST7, CSTB, CSTF1, CSTF2, CSTF2T, CSTF3, CSTPP1, CTAG1B, CTAG2, CTBP1, CTBP2, CTBS, CTCF, CTCFL, CTDP1, CTDSP2, CTNNB1, CTNNBIP1, CTNNBL1, CTNND1, CTNS, CTSA, CTSB,
CTSC, CTSD, CTSE, CTSF, CTSG, CTSH, CTSK, CTSL, CTSO, CTSS, CTSV, CTSW, CTSZ, CTTN, CTTNBP2NL, CTU2, CUBN, CUL1, CUL3, CUL4A, CUL4B, CUL5, CUX1, CUX2, CWC27,
CXCL14, CXCL5, CXXC1, CXXC5, CYB561, CYB5A, CYB5B, CYB5R3, CYB5R4, CYBA, CYC1, CYCS, CYFIP1, CYGB, CYLD, CYP11A1, CYP11B1, CYP11B2, CYP17A1, CYP19A1, CYP1A1, CYP1A2, CYP1B1, CYP24A1, CYP26A1,
CYP26B1, CYP27A1, CYP27B1, CYP2A13, CYP2A6, CYP2B6, CYP2C18, CYP2C19, CYP2C8, CYP2C9, CYP2D6, CYP2E1, CYP2F1, CYP2S1, CYP39A1, CYP3A4, CYP3A43, CYP3A7, CYP46A1, CYP4A11, CYP4B1, CYP4F11, CYP4F8, CYP4Z1, CYP51A1,
CYP7A1, CYP7B1, CYP8B1, CYRIA, CYTH1, CYTH2, DACH1, DACT1, DAD1, DALRD3, DAO, DAP3, DAPK2, DAPK3, DAXX, DAZ1, DAZ2, DAZ3, DAZ4, DAZAP1, DAZL, DBF4, DBF4B, DBI, DBN1,
DBP, DBR1, DBT, DBX2, DCAF10, DCAF13, DCAF6, DCANP1, DCK, DCLRE1A, DCLRE1B, DCLRE1C, DCP1A, DCP2, DCPS, DCT, DCTN1, DCTN2, DCTN3, DCTN6, DCUN1D4, DDB1, DDB2, DDI2, DDIT4,
DDO, DDOST, DDX1, DDX11, DDX17, DDX18, DDX19A, DDX19B, DDX20, DDX21, DDX23, DDX24, DDX27, DDX28, DDX31, DDX39A, DDX39B, DDX3X, DDX42, DDX43, DDX46, DDX47, DDX5, DDX51, DDX52,
DDX53, DDX54, DDX55, DDX56, DDX59, DDX6, DEAF1, DECR1, DECR2, DEDD, DEDD2, DEFA4, DEFA5, DEFA6, DEFB118, DEK, DENND4A, DEPP1, DEPTOR, DERL1, DERL2, DERL3, DET1, DFFA, DFFB,
DGCR6, DGCR6L, DGCR8, DGKA, DGKD, DGKH, DGKI, DGKQ, DGKZ, DGLUCY, DGUOK, DHCR24, DHCR7, DHDDS, DHFR, DHODH, DHRS1, DHRS2, DHRS4, DHX15, DHX16, DHX33, DHX37, DHX38, DHX40,
DHX8, DHX9, DIABLO, DIAPH2, DICER1, DIDO1, DIMT1, DIO1, DIP2A, DIS3, DISC1, DKC1, DLD, DLG3, DLGAP5, DLL1, DLST, DLX1, DLX2, DLX3, DLX4, DLX5, DLX6, DMAC2L, DMAP1,
DMBT1, DMBX1, DMC1, DMGDH, DMRT1, DMRT2, DMRTB1, DMTF1, DMXL2, DNAAF4, DNAAF5, DNAJA1, DNAJA2, DNAJA3, DNAJB11, DNAJB2, DNAJB5, DNAJB6, DNAJB9, DNAJC10, DNAJC14, DNAJC30, DNAJC5, DNAJC6, DNAJC7,
DNASE1, DNASE1L1, DNASE1L2, DNASE1L3, DNASE2, DNASE2B, DNM1, DNM1L, DNM2, DNMBP, DNMT1, DNMT3A, DNMT3B, DNMT3L, DNPH1, DNTT, DNTTIP1, DNTTIP2, DOC2A, DOCK8, DPAGT1, DPF3, DPH1, DPH3, DPM2,
DPM3, DPP7, DPPA3, DPRX, DPY19L2P2, DPYSL2, DPYSL3, DR1, DRAP1, DRC7, DRD1, DRD3, DROSHA, DSC1, DSE, DSG2, DSN1, DSP, DST, DTD1, DTL, DTNA, DTNBP1, DTX1, DTX3L,
DUOX1, DUOX2, DUOXA2, DUSP10, DUSP11, DUSP14, DUSP16, DUSP18, DUSP3, DUSP4, DUSP5, DUSP6, DUT, DUX3, DUX4L1, DUX4L17, DUX4L8, DUXA, DYNC1H1, DYNC1I2, DYNC1LI1, DYNC2H1, DYNC2LI1, DYNLL1, DYRK1A,
DYRK1B, DYRK2, DYRK3, DZIP1, E2F1, E2F2, E2F3, E2F4, E2F5, E2F6, E2F7, E2F8, E4F1, EAF1, EAF2, EBF1, EBF2, EBF4, EBP, ECH1, ECHS1, ECI1, ECI2, ECM2, ECSIT,
ECT2, EDAR, EDC4, EDEM1, EDEM3, EDF1, EDNRB, EEA1, EED, EEF1A1, EEF1A2, EEF1AKMT3, EEF1G, EEF2, EEFSEC, EEPD1, EFCAB6, EFTUD2, EGF, EGFL8, EGFR, EGLN2, EGLN3, EGR1, EGR3,
EHD1, EHD3, EHD4, EHF, EHHADH, EHMT1, EHMT2, EID2, EIF1AX, EIF1B, EIF2AK2, EIF2AK3, EIF2S1, EIF2S2, EIF2S3, EIF3E, EIF3F, EIF3L, EIF4A1, EIF4A3, EIF4E, EIF4EBP1, EIF4EBP3, EIF4ENIF1, EIF4G1,
EIF5A, EIF5A2, EIF5B, EIF6, ELAC1, ELANE, ELAVL1, ELAVL2, ELF1, ELF2, ELF5, ELK1, ELK3, ELK4, ELL, ELL2, ELL3, ELN, ELOA, ELOA2, ELOA3P, ELOB, ELOC, ELOF1, ELOVL4,
ELP2, ELP3, ELP4, EMC2, EMD, EMG1, EMID1, EMSY, EN1, EN2, ENAH, ENKD1, ENTPD4, ENTPD5, ENTPD6, ENTPD7, EOLA1, EOMES, EP300, EP400, EPAS1, EPB41, EPB41L1, EPB41L2, EPHA5,
EPHX1, EPHX2, EPM2A, EPN1, EPN2, EPO, EPOR, EPS15, EPS8, ERAP1, ERAP2, ERBB4, ERBIN, ERC1, ERCC1, ERCC2, ERCC4, ERCC5, ERCC6, ERCC6L2, ERCC8, ERG, ERG28, ERGIC1, ERGIC2,
ERGIC3, ERH, ERI2, ERLIN2, ERN1, ERN2, ERO1A, ERO1B, ERP29, ERP44, ESCO1, ESCO2, ESF1, ESPL1, ESR1, ESR2, ESRP1, ESRP2, ESRRA, ESRRB, ESRRG, ESS2, ETF1, ETFA, ETFB,
ETHE1, ETNPPL, ETS1, ETS2, ETV1, ETV2, ETV3, ETV5, ETV6, ETV7, EVX1, EWSR1, EXO1, EXOC5, EXOC8, EXOSC1, EXOSC10, EXOSC2, EXOSC3, EXOSC4, EXOSC5, EXOSC7, EXOSC8, EXOSC9, EXT1,
EXT2, EXTL1, EXTL3, EYA1, EYA2, EYA3, EYA4, EZH2, F13B, F2R, F2RL1, F2RL2, F5, F9, FAAH, FAAP24, FABP5, FAF1, FAHD1, FAIM2, FAM107B, FAM133B, FAM170A, FAM184A, FAM186B,
FAM193A, FAM223A, FAM32A, FAM3A, FAM3B, FAM50A, FAM90A1, FAM9B, FAM9C, FANCA, FANCC, FANCD2, FANCF, FANCG, FANCM, FAR1, FAR2, FARP2, FARS2, FASN, FASTK, FASTKD4, FATE1, FBH1, FBXO11,
FBXO25, FBXO31, FBXO32, FBXO38, FBXO5, FBXO7, FBXW7, FCAMR, FCER1A, FCF1, FCGRT, FDFT1, FDPS, FDX1, FDXR, FECH, FEN1, FER, FES, FGB, FGD1, FGD4, FGF1, FGF12, FGF14,
FGF18, FGF2, FGF22, FGFR1, FGFR2, FGFR3, FGFRL1, FGG, FH, FHDC1, FHIP1B, FHIT, FHL2, FHL3, FHL5, FIBP, FIG4, FIGLA, FILIP1, FIP1L1, FIS1, FKBP10, FKBP14, FKBP2, FKBP3,
FKBP4, FKBP7, FKBP8, FKBP9, FKRP, FKTN, FLG, FLI1, FLII, FLNA, FLOT1, FLOT2, FLT3, FMC1-LUC7L2, FMO2, FMO3, FN1, FNBP1, FNDC4, FNDC5, FNTA, FNTB, FOS, FOSL1, FOSL2,
FOXA1, FOXA2, FOXB1, FOXC1, FOXC2, FOXD2, FOXD3, FOXD4, FOXE3, FOXF1, FOXG1, FOXI1, FOXJ2, FOXJ3, FOXK1, FOXK2, FOXL2, FOXM1, FOXN2, FOXN3, FOXO1, FOXO4, FOXP1, FOXP2, FOXP3,
FOXP4, FOXR1, FOXRED1, FPGS, FPR1, FRA10AC1, FRAS1, FRAT1, FRAT2, FRG1, FRK, FRMD5, FRMPD2, FSD1, FSTL3, FTCD, FTSJ1, FTSJ3, FUBP1, FUBP3, FUCA2, FUNDC2, FURIN, FUS, FUT1,
FUT2, FUT3, FUT4, FUT6, FUT7, FUT8, FUT9, FXN, FXR1, FXR2, FXYD6-FXYD2, FYB1, FYRD1, FYTTD1, FZR1, G3BP1, G6PC1, G6PD, GAA, GABARAP, GABARAPL1, GABARAPL2, GABPA, GABPB1, GAD1,
GADD45A, GADD45B, GADD45G, GAK, GAL, GAL3ST1, GAL3ST4, GALC, GALNT1, GALNT10, GALNT12, GALNT14, GALNT15, GALNT17, GALNT3, GALNT6, GALNTL5, GANAB, GAPDH, GAR1, GAREM1, GAS2L1, GASK1B, GATA1, GATA3,
GATA4, GATA5, GATA6, GATAD1, GATAD2A, GATAD2B, GATD3, GATM, GBA1, GBF1, GBX2, GC, GCAT, GCC2, GCDH, GCFC2, GCK, GCKR, GCM1, GCM2, GCN1, GCNA, GCNT1, GCNT2, GCNT3,
GCNT4, GCOM1, GDI2, GDPGP1, GEMIN2, GEMIN4, GEMIN5, GEMIN6, GEMIN7, GEN1, GET1, GET3, GET4, GFER, GFI1, GFM1, GFM2, GFRA1, GGA1, GGA2, GGA3, GGH, GGNBP2, GHITM, GHRHR,
GHRL, GID8, GIMAP4, GIMAP5, GIMAP7, GINS2, GINS4, GIT2, GK, GK2, GKN1, GLA, GLB1, GLCE, GLG1, GLI2, GLI3, GLI4, GLIPR2, GLIS1, GLIS2, GLOD4, GLRX2, GLRX5, GLS2,
GLUD2, GLUL, GLYAT, GM2A, GMEB1, GMEB2, GNAI1, GNAI2, GNAL, GNAQ, GNAS, GNAZ, GNB5, GNL3, GNLY, GNPAT, GNPNAT1, GNPTG, GNS, GOLGA3, GOLGA4, GOLGA5, GOLGA6B, GOLGA7, GOLGA8A,
GOLGA8B, GOLIM4, GOLM1, GOLM2, GOLPH3, GOLPH3L, GOLT1B, GON4L, GOPC, GORASP1, GORASP2, GOSR1, GOSR2, GOT1L1, GOT2, GP2, GPAA1, GPAM, GPAT3, GPATCH3, GPATCH4, GPBP1, GPC2, GPD2, GPER1,
GPHN, GPN1, GPN3, GPNMB, GPR143, GPR68, GPR85, GPRASP2, GPRC5A, GPRC5C, GPS1, GPS2, GPSM2, GPT, GPT2, GRB10, GRB14, GRB2, GRHL1, GRHL3, GRIA2, GRIK5, GRIN1, GRIPAP1, GRK3,
GRK4, GRK5, GRM1, GRM8, GRPEL1, GRPEL2, GRSF1, GRWD1, GSC, GSC2, GSN, GSPT1, GSR, GSTA4, GSTK1, GSTO1, GSTT1, GSTZ1, GSX1, GSX2, GTF2A1, GTF2A1L, GTF2A2, GTF2E2, GTF2F1,
GTF2F2, GTF2H1, GTF2H2, GTF2H3, GTF2H4, GTF2H5, GTF2I, GTF2IRD1, GTF2IRD2, GTF2IRD2B, GTF3C1, GTF3C2, GTF3C3, GTF3C4, GTF3C5, GTPBP10, GTPBP3, GTPBP4, GUK1, GUSB, GZF1, GZMB, GZMH, GZMK, GZMM,
H1-0, H1-10, H1-3, H1-4, H1-6, H2AB1, H2AB2, H2AC11, H2AC14, H2AC8, H2AJ, H2AX, H2AZ2, H2BC1, H2BC11, H2BC12L, H2BC14, H2BC15, H2BC17, H2BC26, H3C1, H3C15, H4C1, H4C16, H4C7,
H6PD, HABP4, HACD2, HACL1, HADHA, HAGH, HAND2, HAO1, HAO2, HAP1, HARS2, HASPIN, HAT1, HAUS1, HAUS7, HAX1, HBB, HBD, HBE1, HBP1, HCFC1, HCFC1R1, HCK, HDAC1, HDAC10,
HDAC11, HDAC2, HDAC3, HDAC4, HDAC5, HDAC6, HDAC7, HDAC8, HDAC9, HDGF, HDGFL2, HDGFL3, HDHD2, HDLBP, HEATR1, HEBP2, HELB, HELQ, HELT, HELZ, HELZ2, HEMGN, HEPN1, HERPUD1, HES2,
HES4, HES7, HESX1, HEXA, HEXB, HEXIM1, HEY1, HEY2, HEYL, HHATL, HIBADH, HIC1, HIC2, HIF1A, HIF3A, HIGD1A, HINFP, HINT1, HINT2, HIP1, HIP1R, HIPK1, HIPK2, HIPK3, HIRA,
HIRIP3, HIVEP1, HIVEP2, HIVEP3, HK2, HLA-A, HLA-DMA, HLA-DMB, HLA-DOA, HLA-DOB, HLA-DQB2, HLA-DRA, HLA-DRB1, HLA-DRB5, HLA-G, HLCS, HLTF, HM13, HMBOX1, HMG20A, HMG20B, HMGA1, HMGA2, HMGB1, HMGB1P1,
HMGB2, HMGB3, HMGCL, HMGCR, HMGCS2, HMGN1, HMGN2, HMGN3, HMGN5, HMGXB4, HMMR, HMOX1, HMOX2, HMX2, HNF1A, HNF1B, HNF4A, HNF4G, HNRNPA0, HNRNPA1, HNRNPA1L3, HNRNPA2B1, HNRNPAB, HNRNPC, HNRNPD,
HNRNPDL, HNRNPF, HNRNPH1, HNRNPH2, HNRNPH3, HNRNPK, HNRNPL, HNRNPLL, HNRNPM, HNRNPR, HNRNPU, HNRNPUL1, HOMER1, HOMER2, HOMER3, HOMEZ, HOOK3, HOPX, HORMAD1, HOXA1, HOXA10, HOXA11, HOXA13, HOXA2, HOXA3,
HOXA4, HOXA5, HOXA6, HOXA7, HOXA9, HOXB2, HOXB3, HOXB4, HOXB5, HOXB6, HOXB7, HOXB8, HOXB9, HOXC10, HOXC11, HOXC12, HOXC13, HOXC4, HOXC5, HOXC6, HOXC8, HOXC9, HOXD10, HOXD11, HOXD12,
HOXD8, HOXD9, HP1BP3, HPCA, HPCAL4, HPF1, HPSE, HR, HRAS, HS2ST1, HS3ST6, HS6ST1, HS6ST3, HSBP1, HSCB, HSD11B1, HSD17B1, HSD17B12, HSD17B2, HSD17B4, HSD17B6, HSD3B1, HSD3B2, HSD3B7, HSF1,
HSF2BP, HSF4, HSFX2, HSFY1, HSFY2, HSH2D, HSP90AA1, HSP90AB1, HSP90B1, HSPA13, HSPA1A, HSPA1L, HSPA2, HSPA4, HSPA6, HSPA8, HSPA9, HSPB1, HSPB2, HSPB8, HSPB9, HSPD1, HTR2A, HTR3A, HTR4,
HTRA2, HTT, HUS1, HUWE1, HYAL2, HYCC2, HYOU1, IAPP, IARS1, IARS2, ICA1, ICE2, ICE2P2, ICMT, ID1, ID2, ID3, IDE, IDH2, IDH3A, IDH3B, IDH3G, IDI1, IDS, IDUA,
IER3, IER3IP1, IER5, IFFO1, IFI16, IFI27, IFI30, IFI6, IFIT1, IFITM3, IFNB1, IFRD1, IFRD2, IFT172, IFT38, IGBP1, IGF1, IGF2-AS, IGF2BP1, IGF2BP2, IGF2BP3, IGF2R, IGFBP3, IGFBP5, IGHMBP2,
IGSF1, IKBKG, IKZF1, IKZF3, IKZF4, IL15, IL15RA, IL16, IL24, IL4I1, IL6ST, IL9R, ILF2, ILF3, IMMT, IMP3, IMP4, INCA1, INCENP, ING1, ING2, ING3, ING4, ING5, INHA,
INMT, INO80, INPP5B, INPP5K, INSIG1, INSM2, INSR, INTS10, INTS11, INTS2, INTS6, INTS7, INVS, IP6K1, IP6K2, IPMK, IPO11, IPO13, IPO4, IPO5, IPO8, IQCE, IQCK, IQCN, IQUB,
IRAG1, IRAG2, IRAK1, IRAK1BP1, IRF1, IRF2, IRF2BP2, IRF2BPL, IRF4, IRF5, IRF6, IRF7, IRF8, IRF9, IRX1, IRX2, IRX4, IRX5, ISCA1, ISCU, ISG20, ISG20L2, ISL1, ISL2, ISX,
ISY1-RAB43, ITCH, ITGA10, ITGAL, ITGAM, ITGAX, ITGB1, ITGB1BP1, ITGB1BP2, ITGB3BP, ITGB5, ITK, ITM2A, ITM2C, ITPR3, ITSN1, ITSN2, IVD, JAK2, JAKMIP1, JARID2, JAZF1, JDP2, JKAMP, JMJD1C,
JPH1, JPH2, JPH3, JPT1, JPT2, JRK, JRKL, JUN, JUNB, KALRN, KANSL1, KAT14, KAT2B, KAT5, KAT6A, KAT6B, KAT8, KATNA1, KATNB1, KATNBL1, KAZN, KBTBD8, KCMF1, KCNA2, KCNA6,
KCNC3, KCNG3, KCNG4, KCNH2, KCNIP2, KCNIP3, KCNIP4, KCNJ11, KCNJ12, KCNJ14, KCNJ8, KCNK1, KCNN1, KCNN2, KCNN3, KCNQ2, KCNRG, KCNV2, KCTD13, KDELR2, KDM1A, KDM2A, KDM2B, KDM3B, KDM4C,
KDM5A, KDM5B, KDM5C, KDM5D, KDM6A, KDSR, KEAP1, KGD4, KHDRBS1, KHDRBS2, KHK, KHSRP, KIF11, KIF13A, KIF15, KIF17, KIF18A, KIF1B, KIF1C, KIF20A, KIF20B, KIF22, KIF23, KIF24, KIF2A,
KIF2C, KIF3B, KIF5A, KIF5B, KIFAP3, KIFC3, KIN, KIRREL2, KLF11, KLF12, KLF13, KLF16, KLF3, KLF4, KLF6, KLF7, KLF8, KLF9, KLHDC2, KLHL15, KLHL17, KLHL18, KLHL20, KLHL27, KLHL41,
KLHL7, KLK13, KMO, KMT2A, KMT2B, KMT2C, KMT2D, KMT5B, KNL1, KNTC1, KPNA1, KPNA3, KPNA4, KPNA5, KPNA6, KPNB1, KPTN, KRABD2, KRABD3, KRAS, KRI1, KRT18, KRT222, KRT23, KRT72,
KRT8, KRT87P, KRTAP4-1, KRTAP4-5, KRTAP5-4, KSR1, KTN1, KYAT1, L2HGDH, L3MBTL2, L3MBTL3, L3MBTL4, LACTB, LAGE3, LALBA, LAMP1, LAMP2, LAMTOR2, LAMTOR3, LANCL2, LAP3, LAPTM4A, LAPTM4B, LARGE1, LARP1,
LAT, LATS1, LATS2, LBH, LBX1, LCLAT1, LCN2, LCOR, LCORL, LCTL, LDB2, LDHD, LDLR, LDLRAP1, LEMD1, LEMD3, LENEP, LETM1, LFNG, LGALS1, LGALS14, LGALS3, LGALS4, LGALS8, LGALSL,
LGMN, LHX1, LHX2, LHX3, LHX4, LHX5, LHX6, LHX9, LIAS, LIFR, LIG3, LIG4, LIMA1, LIMCH1, LIMK1, LIMK2, LIMS1, LIN9, LINGO4, LIPA, LIPT1, LITAF, LMAN1, LMAN2, LMAN2L,
LMBR1L, LMCD1, LMNA, LMNB1, LMNB2, LMO4, LMO7, LMOD3, LMTK1, LMTK2, LMX1A, LNPEP, LOC102725016, LOC441488, LOC81691, LONP1, LONP2, LOX, LOXL1, LPGAT1, LPIN1, LPIN2, LPIN3, LPP, LRIT1,
LRP6, LRPAP1, LRRC10, LRRC41, LRRC8C, LRRN3, LRSAM1, LSG1, LSM1, LSM3, LSM5, LSM6, LSM7, LSM8, LSS, LST1, LTB4R, LTB4R2, LTC4S, LTK, LUC7L, LUC7L2, LUC7L3, LUZP1, LUZP4,
LY6G5B, LYAR, LYN, LYPLA1, LYSMD3, LYST, LYZL2, LZTR1, LZTS1, M6PR, MAB21L1, MAB21L2, MACF1, MACROH2A1, MACROH2A2, MAD1L1, MAD2L1BP, MAD2L2, MAF, MAF1, MAFA, MAFB, MAFF, MAFG, MAFK,
MAG, MAGEA10, MAGEA11, MAGEA4, MAGEC1, MAGED1, MAGED4B, MAGI3, MAGOH, MAGT1, MAK, MAK16, MAL, MALL, MALT1, MAMDC2, MAMDC4, MAML1, MAML2, MAML3, MAN1A1, MAN1A2, MAN1B1, MAN1C1, MAN2A1,
MAN2A2, MAN2B1, MANBA, MANEA, MANF, MAOA, MAOB, MAP1A, MAP1LC3A, MAP1LC3B, MAP2, MAP2K2, MAP2K3, MAP2K4, MAP2K5, MAP2K6, MAP2K7, MAP3K11, MAP3K14, MAP3K2, MAP3K20, MAP3K3, MAP3K5, MAP3K7, MAP3K7CL,
MAP4, MAP4K2, MAP4K4, MAP6, MAP7, MAP7D1, MAPK1, MAPK10, MAPK11, MAPK12, MAPK14, MAPK3, MAPK4, MAPK6, MAPK7, MAPK8, MAPK8IP1, MAPK8IP3, MAPK9, MAPKAP1, MAPKAPK2, MAPKAPK3, MAPKAPK5, MAPRE2, MAPRE3,
MAPT, MARCHF2, MARCHF4, MARCHF8, MARCHF9, MARK2, MARK4, MARS1, MAST1, MAST3, MAT2B, MATK, MATR3, MAX, MAZ, MBD1, MBD2, MBD3, MBD3L1, MBD4, MBD5, MBIP, MBNL1, MBNL2, MBP,
MBTPS1, MBTPS2, MC2R, MCAT, MCCC2, MCFD2, MCL1, MCM10, MCM2, MCM3, MCM3AP, MCM4, MCM5, MCM6, MCM7, MCM8, MCOLN1, MCOLN3, MCRS1, MDC1, MDFI, MDFIC, MDH2, MDK, MDM2,
MDM4, MDN1, ME2, ME3, MECOM, MECP2, MECR, MED1, MED12, MED13, MED14, MED15, MED16, MED21, MED22, MED23, MED25, MED26, MED27, MED28, MED6, MED8, MEF2A, MEF2C, MEF2D,
MEFV, MEIG1, MEIS1, MEIS2, MEIS3, MEN1, MEOX1, MEOX2, MESD, MET, METAP1D, METTL3, MEX3B, MFGE8, MFN1, MFN2, MFSD8, MGA, MGAT1, MGAT2, MGAT3, MGAT4A, MGAT4B, MGAT4D, MGAT5,
MGMT, MGST1, MGST2, MGST3, MIB2, MICA, MICAL3, MICB, MICU2, MID1, MIDEAS, MIDN, MIEF1, MIER1, MIER3, MINK1, MINPP1, MIOS, MIPEP, MIS12, MIS18BP1, MITF, MIXL1, MKI67, MKKS,
MKLN1, MKNK1, MKNK2, MKRN3, MKX, MLF1, MLH1, MLH3, MLKL, MLLT1, MLLT10, MLLT3, MLLT6, MLX, MLXIPL, MLYCD, MMADHC, MMD, MME, MMEL1, MMGT1, MMP14, MMP16, MMP23B, MNAT1,
MNS1, MNT, MNX1, MOB1B, MOB2, MOB3A, MOB4, MOCS1, MOGAT2, MOGS, MON1B, MORC1, MORC3, MORC4, MORF4, MORF4L1, MORN4, MOXD1, MPC2, MPG, MPHOSPH10, MPHOSPH8, MPHOSPH9, MPIG6B, MPO,
MPP1, MPV17L, MRAP, MRC2, MRE11, MRFAP1, MRM2, MRNIP, MROH8, MRPL1, MRPL10, MRPL11, MRPL12, MRPL13, MRPL14, MRPL15, MRPL16, MRPL17, MRPL18, MRPL2, MRPL21, MRPL22, MRPL24, MRPL27, MRPL28,
MRPL3, MRPL30, MRPL32, MRPL34, MRPL35, MRPL36, MRPL37, MRPL38, MRPL39, MRPL4, MRPL40, MRPL41, MRPL42, MRPL43, MRPL44, MRPL45, MRPL46, MRPL47, MRPL48, MRPL49, MRPL50, MRPL51, MRPL52, MRPL53, MRPL54,
MRPL55, MRPL57, MRPL9, MRPS11, MRPS12, MRPS14, MRPS15, MRPS16, MRPS17, MRPS18C, MRPS2, MRPS21, MRPS23, MRPS24, MRPS25, MRPS26, MRPS27, MRPS30, MRPS31, MRPS33, MRPS34, MRPS35, MRPS5, MRPS6, MRPS9,
MRRF, MRS2, MRTFA, MRTFB, MRTO4, MS4A3, MSANTD4, MSC, MSH2, MSH3, MSH5, MSL3, MSLN, MSMB, MSMO1, MSN, MSR1, MSRA, MSRB2, MSRB3, MSX1, MT-ND4L, MT1A, MT1X, MT3,
MTA1, MTA2, MTA3, MTARC2, MTCH1, MTCP1, MTERF1, MTF1, MTF2, MTFMT, MTFP1, MTFR1, MTG2, MTHFD1L, MTHFD2, MTHFR, MTHFS, MTIF2, MTIF3, MTM1, MTMR2, MTMR3, MTMR4, MTMR7, MTO1

Link: http://locate.imb.uq.edu.au/searchpages/HumanGO:0043226.shtml
